Organism: Mus musculus
Source: Enrichr library Allen Brain Atlas 10x scRNA 2021
Set type: marker genes of a cell type
Resource: https://portal.brain-map.org/

Up-regulated or higher (73):
- Serf2 (small EDRK-rich factor 2)
- Rock1 (Rho-associated coiled-coil containing protein kinase 1)
- Ptma (prothymosin alpha)
- Mob2 (MOB kinase activator 2)
- Dstn (destrin)
- Cmss1 (cms small ribosomal subunit 1)
- Tns1 (tensin 1)
- Csrp2 (cysteine and glycine-rich protein 2)
- Ybx1 (Y box protein 1)
- Frmd4b (FERM domain containing 4B)
- Actn1 (actinin, alpha 1)
- Itgb1 (integrin beta 1 (fibronectin receptor beta))
- Myl6 (myosin, light polypeptide 6, alkali, smooth muscle and non-muscle)
- Rassf3 (Ras association (RalGDS/AF-6) domain family member 3)
- Actn4 (actinin alpha 4)
- Btg2 (BTG anti-proliferation factor 2)
- Flna (filamin, alpha)
- Errfi1 (ERBB receptor feedback inhibitor 1)
- Cald1 (caldesmon 1)
- Ppp1r12b (protein phosphatase 1, regulatory subunit 12B)
- Hip1 (huntingtin interacting protein 1)
- Ppp1r12a (protein phosphatase 1, regulatory subunit 12A)
- mt-Nd1 (NADH dehydrogenase 1, mitochondrial)
- Ccnd2 (cyclin D2)
- Cog7 (component of oligomeric golgi complex 7)
- Plce1 (phospholipase C, epsilon 1)
- Myo1d (myosin ID)
- Pdlim5 (PDZ and LIM domain 5)
- Ntn4 (netrin 4)
- Vcl (vinculin)
- Sdc2 (syndecan 2)
- Rap1a (Rap1a member of RAS oncogene family)
- Filip1 (filamin A interacting protein 1)
- Sparcl1 (SPARC-like 1)
- Rassf1 (Ras association (RalGDS/AF-6) domain family member 1)
- Tpm1 (tropomyosin 1, alpha)
- Mylk (myosin, light polypeptide kinase)
- Col4a1 (collagen, type IV, alpha 1)
- Uba2 (ubiquitin-like modifier activating enzyme 2)
- Col4a2 (collagen, type IV, alpha 2)
- mt-Atp6 (ATP synthase 6, mitochondrial)
- Crim1 (cysteine rich transmembrane BMP regulator 1)
- mt-Co1 (cytochrome c oxidase I, mitochondrial)
- Nudt4 (nudix hydrolase 4)
- Rplp0 (ribosomal protein lateral stalk subunit P0)
- Map3k20 (mitogen-activated protein kinase kinase kinase 20)
- Arhgef7 (Rho guanine nucleotide exchange factor)
- Tpt1 (tumor protein, translationally-controlled 1)
- Hes1 (hes family bHLH transcription factor 1)
- Sh3bgrl (SH3-binding domain glutamic acid-rich protein like)
- Malat1 (metastasis associated lung adenocarcinoma transcript 1 (non-coding RNA))
- Lpp (LIM domain containing preferred translocation partner in lipoma)
- Ptp4a3 (protein tyrosine phosphatase 4a3)
- Dusp1 (dual specificity phosphatase 1)
- mt-Co3 (cytochrome c oxidase III, mitochondrial)
- Ltbp1 (latent transforming growth factor beta binding protein 1)
- mt-Cytb (cytochrome b, mitochondrial)
- Actb (actin, beta)
- H3f3b (H3.3 histone B)
- Lmna (lamin A)
- Syne2 (spectrin repeat containing, nuclear envelope 2)
- Msrb3 (methionine sulfoxide reductase B3)
- Gm13889 (predicted gene 13889)
- Junb (jun B proto-oncogene, AP-1 transcription factor subunit)
- Aopep (aminopeptidase O)
- Pde3a (phosphodiesterase 3A, cGMP inhibited)
- mt-Co2 (cytochrome c oxidase II, mitochondrial)
- Fos (Fos proto-oncogene, AP-1 transcription factor subunit)
- Ctnna3 (catenin alpha 3)
- mt-Nd2 (NADH dehydrogenase 2, mitochondrial)
- mt-Nd4 (NADH dehydrogenase 4, mitochondrial)
- Cnnm2 (cyclin M2)
- Cavin3 (caveolae associated 3)

Down-regulated or lower (466):
1110004F10Rik, 1700030F04Rik, 2900097C17RIK, Abr, AC154200.1, Acadl, Aco2, Actg1, Actr2, Adgrl1, Aff4, Ahcyl1, Akap6, Akr1a1, Akt3, Aldoa, Ambra1, Ankhd1, Ankrd11, Ankrd12, Ankrd17, Anks1b, Aplp2, App, Arb2a,
Arf1, Arf3, Arhgap26, Arid1b, Arid4b, Arln, Asap1, Ash1l, Asxl2, Atf4, Atox1, Atp1b1, Atp2b1, Atp5f1a, Atp5f1b, Atp5f1d, Atp5if1, Atp5mc1, Atp5me, Atp5mf, Atp5mg, Atp5mj, Atp5pf, Atp6v0b, Atp6v1e1,
Atp6v1f, Atp6v1g1, Atrx, Atxn1, Atxn7l3b, Auts2, B230219D22Rik, Bag1, BC005537, Bclaf1, Birc6, Bptf, Braf, Bsg, Btaf1, Btbd9, Cab39, Cacnb4, Calm3, Camk2n1, Camta1, Canx, Capza2, Cask, Ccdc88a,
Ccni, Ccnl2, Cdc42, Cdc42se2, Cdk17, Celf1, Celf2, Cfdp1, Cfl1, Cfl2, Chd3, Chd6, Chd9, Chp1, Clasp2, Clip1, Clock, Clstn1, Clta, Cltc, Cnbp, Cnot4, Coa3, Cops9, Cox14,
Cox6a1, Cox6b1, Cox6c, Cox7a2, Cox7a2l, Cox7b, Cox7c, Coxfa4, Cpe, Crebbp, Cript, Crk, Csde1, Csnk1a1, Csnk1g1, D8Ertd738e, Ddx17, Ddx50, Dennd1a, Dip2b, Dip2c, Dlg2, Dlgap1, Dlgap4, Dnaaf9,
Dnajb6, Dtx3, Dync1i2, Dynll2, Dynlt3, Eef1g, Efhd2, Eif1ax, Eif3a, Eif3e, Eif3f, Eif3h, Eif4a2, Eif4g2, Eif4g3, Eif4h, Eif5, Eif5a, Eif5b, Elob, Exoc4, Exoc6b, Fam174a, Fbxl17, Fbxo11,
Fgfr2, Fis1, Fkbp1a, Frmd4a, Fto, Fus, Gabarap, Gabarapl1, Gde1, Gdi2, Gm10036, GM20388, GM26694, Gm9493, Gnb1, Golgb1, Gpatch8, Gphn, Gpi1, Gpx4, Gsk3b, Guk1, H2az1, Higd1a, Higd2a,
Hint1, Hivep2, Hnrnpa2b1, Hnrnpa3, Hnrnpc, Hnrnpk, Hnrnpu, Hp1bp3, Hsbp1, Hsp90ab1, Hspa8, Huwe1, Immp1l, Bri3, Jmjd1c, Kalrn, Kansl1, Kcnb1, Kcnip4, Kcnma1, Kcnq1ot1, Kif1b, Klc1, Klf13, Kmt2a,
Kmt2c, Kmt2e, Ktn1, Lamtor5, Large1, Lcor, Lncpint, Lrp1b, Lsamp, Luc7l2, Macf1, Mad1l1, Magi2, Map2, Map4, Mark3, Mat2a, Matr3, Pcm1, Mbd5, Mcrip1, Meg3, Mff, Micos10, Mkln1,
Mlf2, Mllt3, Mmd, Morf4l2, Mpc1, Mrfap1, Mrpl18, Mrpl33, Mrps24, mt-Nd5, Psap, Mtcl1, Mtpn, Mycbp2, Nckap1, Ncor1, Ndufa2, Ndufa6, Ndufa7, Ndufa8, Ndufb9, Nedd4, Nedd8, Nenf, Nfat5,
Nfib, Nkain2, Nktr, Nlrc4, Nmnat2, Nop10, Npm1, Nrxn3, Nsd1, Nsd3, Nsf, Ntrk3, Oaz1, Ogdh, Ogt, Oip5os1, Orc5, Oxct1, Pafah1b1, Pam, Pan3, Papola, Pbrm1, Pcbp2, Pcnp,
Pdap1, Pde4d, Pfdn1, Pfdn2, Pfdn5, Pgrmc1, Phf21a, Pias1, Pja2, Pnisr, Pnkd, Pnpla8, Polr2m, Pomp, Ppdpf, Ppia, Ppm1e, Ppp1r11, Ppp1r2, Ppp3ca, Prkacb, Prkar1a, Prkce, Prrc2b, Pten,
Ptges3, Ptk2, Ptprd, Ptprg, Ptprs, Pum1, Pum2, Purb, R3hdm1, R3hdm2, Rab10, Rab11b, Rab14, Rab1a, Rab2a, Rab39a, Rab6a, Rab7, Rabgap1, Rabgap1l, Rac1, Ralbp1, Ralgapa1, Rapgef2, Rapgef4,
Rapgef5, Rbfox1, Rbfox2, Rbm25, Rbm26, Rbm6, Rbx1, Reep5, Rere, Rnf187, Rnf7, Rock2, Rora, Rpl10a, Rpl11, Rpl22l1, Rpl24, Rpl3, Rpl34, Rpl35rt, Rpl36al, Rpl37, Rpl38, Rpl6, Rps11,
Rps18, Rps18-ps5, Rps26, Rps7, Rsrc2, Rsrp1, Rtn1, Rtn3, Rtn4, Ryr2, Sbf2, Scaper, Sec62, Selenof, Selenok, Selenom, Sem1, Septin7, Serbp1, Serinc1, Serpini1, Set, Setbp1, Sgip1, Sik3,
Slc16a2, Slc25a3, Slc25a4, Slc48a1, Slc6a17, Sltm, Smc6, Smdt1, Smg6, Smim10l1, Snap25, Snhg11, Snrnp27, Snrnp70, Snx3, Son, Sorcs1, Spag5, Spag9, Spin1, Sptbn1, Add1, Srp9, Srpk2, Srrm2,
Srsf3, Ssbp2, St13, Stag1, Strbp, Strn3, Sumo1, Sumo2, Syt1, Taf1c, Taok1, Tbca, Tcf4, Thra, Timm13, Timp2, Tjp1, Tm9sf3, Tma7, Tmcc1, Tmed2, Tmem167, Tmem234, Tmem256, Tmsb10,
Tnrc6b, Tnrc6c, Tomm7, Trappc6b, Trappc9, Trim2, Ttc14, Ttc3, Tuba1b, Tulp4, Txn2, Ubb, Ube2d2a, Ube2d3, Ube2e2, Ube2h, Ube2k, Ube3a, Ubn2, Uqcr10, Uqcrb, Uqcrq, Usp34, Usp9x, Vamp2,
Vapa, Vcf1, Vdac1, Vti1b, Wac, Ypel3, Ywhab, Ywhae, Ywhag, Ywhah, Ywhaq, Ywhaz, Zfand5, Zfp638, Zfp706, Zmynd11

Gene set: Mouse 372 SMC
